angiography
Homo sapiens, Harmonizome dataset GAD Gene-Disease Associations

Set type: disease
Association: gene-disease associations curated from genetic association studies
Measurement: genetic association by data aggregation from genome-wide association and other genetic association studies

Genes (10):
- ANKRD2 (ankyrin repeat domain 2)
- COL4A2 (collagen type IV alpha 2 chain)
- CTNNBL1 (catenin beta like 1)
- MCUB (mitochondrial calcium uniporter dominant negative subunit beta)
- MYT1L (myelin transcription factor 1 like)
- OPCML (opioid binding protein/cell adhesion molecule like)
- PALLD (palladin, cytoskeletal associated protein)
- RNF19A (ring finger protein 19A, RBR E3 ubiquitin protein ligase)
- SMARCA2 (SWI/SNF related BAF chromatin remodeling complex subunit ATPase 2)
- TRPM3 (transient receptor potential cation channel subfamily M member 3)
